GO term: regulation of body fluid levels
Species: Homo sapiens
Database: Gene Ontology annotations
Description: Any process that modulates the levels of body fluids.
Identifier: GO:0050878
Parent terms: is a regulation of biological quality
Child terms with annotated genes: pressure natriuresis (3); body fluid secretion (43); hemostasis (152); regulation of urine volume (17); regulation of saliva secretion (7); multicellular organismal-level water homeostasis (38); regulation of mucus secretion (3); regulation of pancreatic juice secretion (4); regulation of hemostasis (65); regulation of lactation (3); regulation of renal water transport (1)
Aspect: biological process
Evidence codes: IEA electronic annotation; ISS sequence or structural similarity

Genes annotated directly (4):
- APLNR (apelin receptor): involved in, IEA
- EPHB2 (EPH receptor B2): involved in, ISS; IEA
- F2 (coagulation factor II, thrombin): involved in, IEA
- F7 (coagulation factor VII): involved in, IEA

Further genes annotated to more specific terms (287):
ACTB, ACTG1, ADAMTS13, ADAMTS18, ADCY1, ADCY2, ADCY3, ADCY4, ADCY5, ADCY6, ADCY7, ADCY8, ADCY9, ADM, ADM2, ADM5, ADORA2A, ADRA2A, ADRA2B, ADRA2C, ADTRP, AGR2, AK3, ALOX12, ALOX12B,
ANGPT1, ANGPT2, ANGPT4, ANGPTL1, ANGPTL2, ANGPTL4, ANGPTL6, ANGPTL7, ANO1, ANO6, APLN, APOE, APOH, AQP1, AQP2, AQP3, AQP4, AQP5, AQP6, AVP, AVPR2, AXL, BLOC1S3, BLOC1S4, BPIFA1,
BTC, C1QTNF1, C4BPB, CAD, CAV1, CD36, CD40, CD40LG, CD59, CD9, CDO1, CEACAM1, CEL, CFTR, CHRM1, CHRM3, CLIC1, COL3A1, COPA, CPB2, CSN2, CSN3, CSRP1, CTSG, CYP11B2,
CYP4A11, CYP4F11, CYP4F12, CYP4F2, DCANP1, DGKA, DGKB, DGKD, DGKE, DGKG, DGKH, DGKI, DGKK, DGKQ, DGKZ, EDN1, EDNRB, EMILIN1, EMILIN2, ENPP4, ENTPD1, ERBB4, F10, F11, F12,
F13A1, F13B, F2R, F2RL1, F2RL2, F2RL3, F3, F5, F8, F9, FAP, FBLN1, FERMT3, FGA, FGB, FGF10, FGG, FGL1, FIBP, FLI1, FLNA, FN1, FOXA2, FOXB1, GATA1,
GGCX, GNA12, GNAI2, GNAQ, GNAS, GP1BA, GP1BB, GP5, GP6, GP9, GPAT4, GPI, GUCA1B, HAS2, HBB, HGFAC, HNF4A, HPS4, HPSE, HRG, HSPB1, HTR4, HYAL2, IL6, ILK,
INPP5K, ITGA2, ITGB3, ITPK1, ITPR3, JMJD1C, KLKB1, KNG1, KRT1, LACRT, LCK, MAPK14, METAP1, MMRN1, MPIG6B, MT-CO2, MTX1, MUC2, MYL12A, MYL9, MYO5B, NCOA1, NCOR2, NEUROG1, NFE2,
NFE2L2, NOS3, NPPB, NPR1, NPR3, NR1H3, OAS2, OPRK1, OXT, OXTR, P2RY1, P2RY12, P2RY2, PABPC4, PAFAH2, PDGFA, PDGFB, PDGFRA, PDPN, PEAR1, PF4, PIK3CA, PIK3CB, PIK3CG, PLAT,
PLAU, PLAUR, PLCG2, PLEK, PLG, PLSCR1, PPARA, PPIA, PPP3CA, PRDX2, PRICKLE1, PRKACA, PRKACB, PRKACG, PRKAR1A, PRKAR1B, PRKAR2A, PRKAR2B, PRKCD, PRKG1, PRL, PRLR, PROC, PROS1, PROZ,
PTGER1, RAP2B, RASA3, SAA1, SCNN1A, SCNN1B, SCNN1G, SCT, SCUBE1, SERPINA10, SERPINB2, SERPINC1, SERPIND1, SERPINE1, SERPINE2, SERPINF2, SH2B3, SLC22A4, SLC29A1, SLC4A9, SLC6A4, SMPD1, SRC, ST3GAL4, STATH,
STK39, STXBP1, STXBP3, SYK, TBXA2R, TFPI, THBD, THBS1, TIFAB, TLN1, TMX1, TPH1, TRAF3IP2, TREML1, TRPV4, TRPV5, TSPAN8, TUBB1, TYRO3, UBASH3B, UPRT, USF1, VAMP8, VAV1, VAV2,
VAV3, VCL, VEGFA, VIP, VKORC1, VTN, VWF, WAS, WFS1, WNK3, XBP1, ZBTB7B
